Organism: Mus musculus
Source: Mouse Genome Informatics, Mammalian Phenotype annotations of single-gene genotypes

Genes whose perturbation gives this phenotype (3):
- Psph (phosphoserine phosphatase): Psph<tm1a(EUCOMM)Hmgu>/Psph<tm1a(EUCOMM)Hmgu>
- Gli3 (GLI-Kruppel family member GLI3): Gli3<Pdn>/Gli3<Pdn> PMID:8026071; Gli3<Xt>/Gli3<Xt> PMID:6049666
- Trp53bp2 (transformation related protein 53 binding protein 2): Trp53bp2<tm1Xlu>/Trp53bp2<tm1Xlu> PMID:27447114

Phenotype: absent pineal gland
absence of the unpaired epithalamic structure that is shaped like a tiny pine cone and located above the posterior commissure near the level of the habenular complex and the sylvian aqueduct; the pineal is both a circumventricular organ and an endocrine organ that secretes melatonin, a serotonin-derived hormone involved in the regulation of circadian rhythms
Identifier: MP:0013362
Synonyms: absent conarium; absent epiphysis cerebri; absent glandula pinealis; absent pineal body; apinealism
Parent terms: is a abnormal pineal gland morphology
